Organism: Mus musculus
Source: Mouse Genome Informatics, Mammalian Phenotype annotations of single-gene genotypes
Further genes annotated only to more specific terms: 941

Genes whose perturbation gives this phenotype (13):
- Cldn11 (claudin 11): Cldn11<tm1Ral>/Cldn11<tm1Ral> PMID:10612400
- Dmd (dystrophin, muscular dystrophy): Dmd<mdx>/Dmd<mdx> PMID:16540561; Dmd<mdx-3Cv>/Y PMID:18385524; Dmd<mdx-4Cv>/Y PMID:18385524
- Dnajc5 (DnaJ heat shock protein family (Hsp40) member C5): Dnajc5<tm1Sud>/Dnajc5<tm1Sud> PMID:16269331
- Dync1h1 (dynein cytoplasmic 1 heavy chain 1): Dync1h1<Loa>/Dync1h1<+> PMID:12730604
- En2 (engrailed 2): En2<tm1Alj>/En2<tm1Alj> PMID:16935268
- Enpp1 (ectonucleotide pyrophosphatase/phosphodiesterase 1): Enpp1<ttw>/Enpp1<ttw> PMID:8055108
- H3f3a (H3.3 histone A): H3f3a<Gt(ROSABetageo)14E7Ev>/H3f3a<Gt(ROSABetageo)14E7Ev> PMID:10556297
- Ighmbp2 (immunoglobulin mu DNA binding protein 2): Ighmbp2<nmd-2J>/Ighmbp2<nmd-2J> PMID:7749225
- Lag3 (lymphocyte-activation gene 3): Lag3<tm1Doi>/Lag3<tm1Doi> PMID:27708076
- Scn4a (sodium channel, voltage-gated, type IV, alpha): Scn4a<m1Aaa>/Scn4a<+> PMID:25348630
- Vegfa (vascular endothelial growth factor A): Vegfa<tm2Pec>/Vegfa<tm2Pec> PMID:11381259
- Vps54 (VPS54 GARP complex subunit): Vps54<wr>/Vps54<wr> PMID:5709840
- Zmpste24 (zinc metallopeptidase, STE24): Zmpste24<tm1Sgy>/Zmpste24<tm1Sgy> PMID:15608054; Zmpste24<tm1Sgy>/Zmpste24<tm1Sgy> PMID:16484451

Phenotype: abnormal grip strength
altered ability to grasp and hold objects, often measured as time spent hanging from an object or wire
Identifier: MP:0001515
Parent terms: is a abnormal physical strength
Child terms with annotated genes: increased grip strength (388); decreased grip strength (581)
